Disease: appendicitis
Species: Xenopus laevis
Database: Alliance of Genome Resources disease annotations
Description: An appendix disease that involves inflammation and infection of the appendix caused by the blockage of the lumen with a small, hard piece of stool, a foreign body or worms. Mucus backs up in the appendiceal lumen, causing bacteria that live inside the appendix to multiply. The infection has symptom pain, in the upper abdomen initially and later in the lower abdomen, has symptom nausea, has symptom vomiting and has symptom fever.
Identifier: DOID:8337
Synonyms: acute appendicitis; acute appendicitis with generalized peritonitis; acute appendicitis with peritoneal abscess; Perforated Appendicitis; ruptured appendicitis
Parent terms: is a gastroenteritis; is a appendix disease; is a Intraabdominal Infections
Evidence codes: IEA electronic annotation

Associated genes (2):
- f2.L (coagulation factor II, thrombin L homeolog): implicated via orthology, IEA based on F2 (Hsa)
- f2.S (coagulation factor II, thrombin S homeolog): implicated via orthology, IEA based on F2 (Hsa)
